ZNF101 (zinc finger protein 101)
Homo sapiens, ChEA3 tissue library, circulatory

Content: genes co-expressed with the factor in samples of this tissue

Co-expressed genes (300):
SAG, CFAP97D1, NANOG, RHD, MCF2L2, ZNF556, NPFFR1, KCNA7, C5AR2, CYP4F8, ZC3H12D, KIR3DX1, ZNF665, OPRD1, SPIB, SFXN2, FAM221A, AP4S1, SLC24A4, SLC35E3, GPLD1, ZNF891, CD226, METTL21A, HYCC2,
CTC-281F24.3, SH2D3A, PGBD4, SUZ12P1, FBXO48, FAM227A, ZNF345, CHRNA7, MDM4, ZNF383, SEC14L6, CA5A, RP11-111M22.2, SPN, ZNF527, ZKSCAN3, DMAC2L, ZNF430, ZNF273, SLC14A2, KIF6, RP11-307A17.2, HLA-DQA1, TOGARAM2, ADGRF1,
LILRA2, HCAR1, LINS1, FRRS1L, ZNF674, ZNF969P, KLHL33, GIPR, TMEM213, EML6, RSKR, CCR4, ZNF713, LRRC74B, SLC27A5, TMEM266, GPR83, TFAP4, PIAS2, FBXO27, AC156455.2, ZNF382, CATSPER2, RP11-586D19.1, ZNF493,
RO60, RPS6KA5, PDE6A, RP5-1000K24.2, PAPOLG, ZBP1, VENTX, PRDM7, RFFL, UBE3D, CTCFL, CFAP92, ARL17B, C15orf40, SCIN, ATXN3, SLC30A2, TMEM236, INAVA, ZNF652, ITK, DLEU1, PRSS27, NIBAN3, ADCY2,
MTHFD2L, MMS22L, RCAN3, RASSF6, FGD2, CATSPERG, GREB1, NCMAP, MEIOC, GPR85, RC3H1, NUGGC, SRGAP3, ZNF793, AC010287.1, SEPTIN14, CCDC88B, ZNF566, RP11-10O17.1, ANKS4B, TNRC6B, AP003068.18, ZNF826P, UPB1, ZNF7,
DISP2, SPIRE2, NFAM1, MRPS17P1, TCF23, SLC71A3P, GYG2P1, C16orf54, BBIP1, INO80D, GLB1L3, ZNF396, TYW5, HYKK, PTBP2, ZNF660, CYP1A2, NEK5, SDK2, TCEANC, C12orf76, WDR31, BDH1, PLXDC1, CYP3A5,
SFI1, SRARP, HSPBAP1, SLC4A5, ZNF774, ZNF200, LAX1, ZNF431, EXOSC6, RNASEH2B, IYD, TRIM13, ZNF714, FOXL2NB, ZNF766, SEC14L5, ZNF835, STK4, CROCCP3, PATL2, TRIM73, CLEC7A, ETNK1, RNF157, IKZF3,
ASPA, RP11-762H8.2, ATAD5, UQCRHL, SNX27, PLA2G4D, CDH7, SMYD4, ZNF121, C3orf62, SSTR2, PTAFR, OPRM1, KCNMB1, TRAPPC2, CDC20B, ACSL6, TMC4, ZNF765, RRN3P1, FLVCR1, ARIH1, SHISAL2A, C12orf60, ANXA13,
CA5B, MAP3K13, ZNF440, ZBTB25, ZNF8, FBXL20, MLANA, SAR1B, TSPAN10, ZNF611, MTPAP, CASP8, TLK1, TTYH1, RP11-386I23.1, KIN, ACSBG1, LCOR, PSD4, TRIM38, MYCBPAP, KCNJ15, AC073065.3, DZANK1, CNOT2,
WFDC1, GDAP2, GRAMD4P3, ESR2, GCNT3, ASB3, ZCCHC8, HERC2P8, FCRL2, CTD-2311M21.2, VWA5B1, TTC39B, DENND2C, CHRM5, ZNG1A, C3orf70, HECA, ZNF850, SACK1F, SLC36A2, MOGAT3, ZNF562, FCAR, CCDC30, TRIM72,
IDO2, CHDH, ACKR2, KANSL1, UGT1A1, MED28, FZD3, RP11-1016B18.1, UBE2D3, CD38, NT5DC3, RP11-169L17.3, BACH2, RIPOR2, ZNF385C, KRABD5, TCEANC2, ZNF66, CFAP74, ZNF506, AKAP5, AVIL, ZNF675, CEP43, NAPG,
ZNF169, AC007040.11, FOXN2, SPRYD4, TRMT10B, RNFT2, GDPGP1, ZNF385D, ZBTB8B, ETFBKMT, ATP6V0A2, P2RX7, LCN15, TMEM170A, C4orf36, RP11-231P20.2, CFAP68, HINFP, HERC2P5, RPP14, ERBB3, CSMD3, TMEM33, RP11-286N22.8, SCAND2P
